# endoplasmic reticulum-trans-Golgi network membrane contact site

Organism: Danio rerio
Source: Gene Ontology annotations
Aspect: cellular component
Evidence codes: IEA electronic annotation

An organelle membrane contact site between the endoplasmic reticulum (ER) membrane and the trans-Golgi network (TGN) membrane.

Genes annotated directly (3):
- osbpl10a (oxysterol binding protein-like 10a): located in, IEA
- osbpl10b (oxysterol binding protein-like 10b): located in, IEA
- osbpl11 (oxysterol binding protein-like 11): located in, IEA

Identifier: GO:0160258
Parent terms: is a organelle membrane contact site
